# NFE2L2 (NFE2 like bZIP transcription factor 2)

Organism: Homo sapiens
Source: DoRothEA
Confidence scale: A (highest, curated) to E (lowest, predicted from motifs or co-expression)

Confidence B, positive mode of regulation (11):
- ABCC1 (ATP binding cassette subfamily C member 1 (ABCC1 blood group))
- GCLC (glutamate-cysteine ligase catalytic subunit)
- GSTA1 (glutathione S-transferase alpha 1)
- HMOX1 (heme oxygenase 1)
- MTHFR (methylenetetrahydrofolate reductase)
- NQO1 (NAD(P)H quinone dehydrogenase 1)
- NQO2 (N-ribosyldihydronicotinamide:quinone dehydrogenase 2)
- SQSTM1 (sequestosome 1)
- TGIF1 (TGFB induced factor homeobox 1)
- TXN (thioredoxin)
- TXNRD1 (thioredoxin reductase 1)
